Disease: holoprosencephaly 7
Species: Caenorhabditis elegans
Database: Alliance of Genome Resources disease annotations
Description: A holoprosencephaly that has material basis in heterozygous mutation in the PTCH1 gene on chromosome 9q22.
Identifier: DOID:0110876
Synonyms: HPE7
Parent terms: is a autosomal dominant disease; is a holoprosencephaly
Evidence codes: IEA electronic annotation

Associated genes (2):
- ptc-1 (Protein patched homolog 1;SSD domain-containing protein): implicated via orthology, IEA based on PTCH1 (Hsa)
- ptc-3 (Protein patched homolog 3): implicated via orthology, IEA based on PTCH1 (Hsa)
